tata
Homo sapiens, Harmonizome dataset GeneRIF Biological Term Annotations

Set type: biological term
Association: gene-biological term associations from literature-supported statements describing functions of genes
Measurement: association by literature curation

Genes (29):
- ACO2 (aconitase 2)
- BRD2 (bromodomain containing 2)
- CD1D (CD1d molecule)
- CKAP2 (cytoskeleton associated protein 2)
- CYP2A6 (cytochrome P450 family 2 subfamily A member 6)
- DEFA1 (defensin alpha 1)
- DR1 (down-regulator of transcription 1)
- GTF2A1 (general transcription factor IIA subunit 1)
- GTF2B (general transcription factor IIB)
- HBG1 (hemoglobin subunit gamma 1)
- IL2 (interleukin 2)
- LIM2 (lens intrinsic membrane protein 2)
- NFKB1 (nuclear factor kappa B subunit 1)
- NR3C1 (nuclear receptor subfamily 3 group C member 1)
- PTBP2 (polypyrimidine tract binding protein 2)
- RN7SL3 (RNA component of signal recognition particle 7SL3)
- SELENOW (selenoprotein W)
- SERPINA1 (serpin family A member 1)
- SLC12A4 (solute carrier family 12 member 4)
- SOD1 (superoxide dismutase 1)
- SP1 (Sp1 transcription factor)
- ST8SIA1 (ST8 alpha-N-acetyl-neuraminide alpha-2,8-sialyltransferase 1)
- STAR (steroidogenic acute regulatory protein)
- TAF1 (TATA-box binding protein associated factor 1)
- TAF12 (TATA-box binding protein associated factor 12)
- TAF4 (TATA-box binding protein associated factor 4)
- TBP (TATA-box binding protein)
- TMF1 (TATA element modulatory factor 1)
- UGT1A1 (UDP glucuronosyltransferase family 1 member A1)
